Organism: Homo sapiens
Source: DisGeNET, all sources
Class: Disease or Syndrome

Score 0.3 or more (1):
- COL2A1 (collagen type II alpha 1 chain)

Score 0.1 to 0.3 (9):
- FN1 (fibronectin 1)
- PCYT1A (phosphate cytidylyltransferase 1A, choline)
- ACP5 (acid phosphatase 5, tartrate resistant)
- CFAP410 (cilia and flagella associated protein 410)
- GPX4 (glutathione peroxidase 4)
- TRIP11 (thyroid hormone receptor interactor 11)
- PAM16 (presequence translocase associated motor 16)
- TRPV4 (transient receptor potential cation channel subfamily V member 4)
- EFL1 (elongation factor like GTPase 1)

Score below 0.1, mostly text-mined (7):
COL10A1, LBR, MAPT, MMP13, TONSL, TARDBP, ABCB10P1

Disease: Strudwick syndrome
UMLS: C0700635
